microRNA set: heart development (GO:0007507)
Species: Mus musculus
Database: miEAA, GO Annotations indirect mature

microRNAs (353):
mmu-let-7b-5p mmu-let-7c-5p mmu-let-7e-5p mmu-miR-100-5p mmu-miR-103-3p mmu-miR-105 mmu-miR-106a-5p mmu-miR-106b-5p mmu-miR-10a-5p mmu-miR-10b-5p mmu-miR-1187 mmu-miR-1192 mmu-miR-1194 mmu-miR-1195 mmu-miR-1198-5p mmu-miR-1199-5p mmu-miR-122-5p mmu-miR-124-3p mmu-miR-124-5p mmu-miR-1249-3p mmu-miR-1251-5p mmu-miR-1258-5p mmu-miR-125a-3p mmu-miR-125b-1-3p mmu-miR-1264-3p
mmu-miR-126a-5p mmu-miR-128-3p mmu-miR-129-1-3p mmu-miR-129-2-3p mmu-miR-129-5p mmu-miR-1298-5p mmu-miR-130a-3p mmu-miR-130b-3p mmu-miR-132-3p mmu-miR-133a-3p mmu-miR-133a-5p mmu-miR-136-5p mmu-miR-137-3p mmu-miR-138-5p mmu-miR-139-5p mmu-miR-140-3p mmu-miR-140-5p mmu-miR-141-3p mmu-miR-143-3p mmu-miR-144-3p mmu-miR-145a-5p mmu-miR-145b mmu-miR-146a-3p mmu-miR-146a-5p mmu-miR-146b-5p
mmu-miR-148a-3p mmu-miR-148b-3p mmu-miR-149-5p mmu-miR-150-5p mmu-miR-152-3p mmu-miR-153-3p mmu-miR-155-5p mmu-miR-15a-5p mmu-miR-16-1-3p mmu-miR-17-5p mmu-miR-181a-5p mmu-miR-181b-5p mmu-miR-181c-5p mmu-miR-181d-5p mmu-miR-182-5p mmu-miR-185-5p mmu-miR-1894-3p mmu-miR-1894-5p mmu-miR-1896 mmu-miR-1897-5p mmu-miR-18a-5p mmu-miR-18b-5p mmu-miR-190a-5p mmu-miR-1912-3p mmu-miR-1928
mmu-miR-1933-3p mmu-miR-1952 mmu-miR-1953 mmu-miR-1955-5p mmu-miR-195a-5p mmu-miR-196a-5p mmu-miR-196b-5p mmu-miR-1971 mmu-miR-1981-5p mmu-miR-1983 mmu-miR-199a-5p mmu-miR-19a-3p mmu-miR-19b-3p mmu-miR-1a-3p mmu-miR-1b-5p mmu-miR-200a-3p mmu-miR-200b-3p mmu-miR-200c-3p mmu-miR-201-5p mmu-miR-202-3p mmu-miR-202-5p mmu-miR-203-3p mmu-miR-203-5p mmu-miR-204-5p mmu-miR-205-5p
mmu-miR-206-3p mmu-miR-20a-5p mmu-miR-20b-5p mmu-miR-210-3p mmu-miR-212-3p mmu-miR-212-5p mmu-miR-2136 mmu-miR-214-3p mmu-miR-216a-5p mmu-miR-216b-5p mmu-miR-217-5p mmu-miR-218-5p mmu-miR-21a-5p mmu-miR-221-3p mmu-miR-222-3p mmu-miR-223-3p mmu-miR-23a-3p mmu-miR-23a-5p mmu-miR-23b-3p mmu-miR-24-3p mmu-miR-26a-5p mmu-miR-26b-5p mmu-miR-27a-3p mmu-miR-27b-3p mmu-miR-2861
mmu-miR-290a-5p mmu-miR-291a-3p mmu-miR-291a-5p mmu-miR-291b-3p mmu-miR-291b-5p mmu-miR-292a-5p mmu-miR-294-3p mmu-miR-295-3p mmu-miR-297a-5p mmu-miR-297b-3p mmu-miR-297b-5p mmu-miR-297c-5p mmu-miR-298-5p mmu-miR-29a-3p mmu-miR-29b-1-5p mmu-miR-29b-2-5p mmu-miR-29b-3p mmu-miR-300-3p mmu-miR-301a-3p mmu-miR-301b-3p mmu-miR-302a-3p mmu-miR-302b-3p mmu-miR-302d-3p mmu-miR-3057-3p mmu-miR-3064-5p
mmu-miR-3065-5p mmu-miR-3069-3p mmu-miR-3074-2-3p mmu-miR-3079-5p mmu-miR-3082-5p mmu-miR-3083-5p mmu-miR-3085-3p mmu-miR-3086-5p mmu-miR-3087-3p mmu-miR-3089-5p mmu-miR-3090-3p mmu-miR-3093-3p mmu-miR-3094-5p mmu-miR-3095-3p mmu-miR-3095-5p mmu-miR-3098-5p mmu-miR-30a-5p mmu-miR-30b-5p mmu-miR-30c-5p mmu-miR-30d-5p mmu-miR-30e-5p mmu-miR-31-5p mmu-miR-3100-3p mmu-miR-3100-5p mmu-miR-3103-3p
mmu-miR-3108-5p mmu-miR-3110-5p mmu-miR-320-3p mmu-miR-323-3p mmu-miR-324-3p mmu-miR-326-3p mmu-miR-327 mmu-miR-329-3p mmu-miR-33-5p mmu-miR-330-5p mmu-miR-335-3p mmu-miR-337-3p mmu-miR-338-3p mmu-miR-338-5p mmu-miR-339-3p mmu-miR-339-5p mmu-miR-340-5p mmu-miR-342-3p mmu-miR-343 mmu-miR-344d-3p mmu-miR-344e-3p mmu-miR-3470a mmu-miR-3470b mmu-miR-3471 mmu-miR-3473a
mmu-miR-3473b mmu-miR-3473c mmu-miR-3473d mmu-miR-34a-3p mmu-miR-34a-5p mmu-miR-34b-3p mmu-miR-34b-5p mmu-miR-34c-5p mmu-miR-3572-3p mmu-miR-362-3p mmu-miR-362-5p mmu-miR-363-3p mmu-miR-363-5p mmu-miR-365-3p mmu-miR-369-3p mmu-miR-374b-5p mmu-miR-376c-3p mmu-miR-377-3p mmu-miR-378a-3p mmu-miR-378b mmu-miR-380-3p mmu-miR-381-3p mmu-miR-384-3p mmu-miR-384-5p mmu-miR-3963
mmu-miR-3964 mmu-miR-3971 mmu-miR-410-3p mmu-miR-412-3p mmu-miR-425-5p mmu-miR-431-5p mmu-miR-434-3p mmu-miR-450b-3p mmu-miR-450b-5p mmu-miR-451a mmu-miR-466a-3p mmu-miR-466a-5p mmu-miR-466b-3p mmu-miR-466c-3p mmu-miR-466d-3p mmu-miR-466d-5p mmu-miR-466e-3p mmu-miR-466e-5p mmu-miR-466f-3p mmu-miR-466f-5p mmu-miR-466h-5p mmu-miR-466i-3p mmu-miR-466i-5p mmu-miR-466j mmu-miR-466k
mmu-miR-466l-3p mmu-miR-466l-5p mmu-miR-466m-3p mmu-miR-466m-5p mmu-miR-466n-3p mmu-miR-466n-5p mmu-miR-466o-3p mmu-miR-466p-3p mmu-miR-466p-5p mmu-miR-466q mmu-miR-467f mmu-miR-467g mmu-miR-486a-5p mmu-miR-488-3p mmu-miR-489-3p mmu-miR-490-3p mmu-miR-494-3p mmu-miR-495-3p mmu-miR-497b mmu-miR-499-5p mmu-miR-501-5p mmu-miR-503-3p mmu-miR-503-5p mmu-miR-504-5p mmu-miR-5101
mmu-miR-5107-5p mmu-miR-511-3p mmu-miR-5113 mmu-miR-5119 mmu-miR-5122 mmu-miR-5124a mmu-miR-5125 mmu-miR-5127 mmu-miR-532-3p mmu-miR-539-3p mmu-miR-541-5p mmu-miR-542-3p mmu-miR-543-3p mmu-miR-5626-3p mmu-miR-568 mmu-miR-590-3p mmu-miR-653-5p mmu-miR-664-3p mmu-miR-665-3p mmu-miR-668-3p mmu-miR-669a-3-3p mmu-miR-669a-3p mmu-miR-669c-3p mmu-miR-669d-5p mmu-miR-669e-5p
mmu-miR-669f-3p mmu-miR-669m-3p mmu-miR-669m-5p mmu-miR-669n mmu-miR-669o-3p mmu-miR-670-5p mmu-miR-672-3p mmu-miR-674-5p mmu-miR-677-5p mmu-miR-680 mmu-miR-686 mmu-miR-687 mmu-miR-690 mmu-miR-6902-3p mmu-miR-692 mmu-miR-694 mmu-miR-696 mmu-miR-6998-3p mmu-miR-700-3p mmu-miR-7008-3p mmu-miR-7018-5p mmu-miR-7025-5p mmu-miR-7026-3p mmu-miR-703 mmu-miR-704
mmu-miR-706 mmu-miR-709 mmu-miR-712-5p mmu-miR-713 mmu-miR-7212-3p mmu-miR-7220-5p mmu-miR-743a-3p mmu-miR-743b-3p mmu-miR-758-3p mmu-miR-759 mmu-miR-760-3p mmu-miR-760-5p mmu-miR-7b-5p mmu-miR-804 mmu-miR-8118 mmu-miR-871-5p mmu-miR-874-3p mmu-miR-876-5p mmu-miR-878-3p mmu-miR-882 mmu-miR-883a-3p mmu-miR-883a-5p mmu-miR-883b-3p mmu-miR-9-5p mmu-miR-92a-3p
mmu-miR-93-5p mmu-miR-99a-5p mmu-miR-99b-5p
